Organism: Rattus norvegicus
Source: Gene Ontology annotations
Aspect: biological process
Evidence codes: ISO sequence orthology

Genes annotated directly (2):
- Cd5l (Cd5 molecule-like): acts upstream of or within, ISO
- Foxo1 (forkhead box O1): involved in, ISO

GO term: positive regulation of complement-dependent cytotoxicity
Any process that activates or increases the frequency, rate or extent of complement-dependent cytotoxicity.
Identifier: GO:1903661
Synonyms: up regulation of complement-dependent cytotoxicity; up-regulation of complement-dependent cytotoxicity; upregulation of complement-dependent cytotoxicity
Parent terms: is a positive regulation of cell killing; is a regulation of complement-dependent cytotoxicity
Regulates: positively regulates complement-dependent cytotoxicity
